DDIT3 (DNA damage inducible transcript 3)
Homo sapiens, ChEA3 tissue library, circulatory

Content: genes co-expressed with the factor in samples of this tissue

Co-expressed genes (300):
AK6, IFRD1, KLF10, ZFAND2A, GADD45B, PPP1R15A, SELENOS, LGALS3, OSER1, ATP5PF, CGRRF1, GADD45A, PLAC9, ATP6V1G1, NFKBIA, TM4SF19, KRT17, CSTA, MAP3K8, HCAR3, TMEM70, ATF3, DNAJB1, ID2, CDH16,
TXN, PMAIP1, CXCL2, FTL, CCL3L3, TIMM8BP2, C12orf57, GCHFR, CEBPB, APOC1, S100A3, CCL3, PTS, LY86, POMP, EIF4EBP3, KLF4, TYROBP, FTLP8, CXCL3, FTLP5, CHMP4A, LTA, CCL20, BCL2A1,
NACA3P, COX6A1, ICAM4, MTND1P23, MTCO2P2, HSPA1A, TRIM36, XCL2, CH17-8C20.5, FCER1G, GGNBP2, LAMTOR5, FTLP2, POLE4, APOE, MMP9, ATP5MK, EAF2, MOGAT1, USE1, NRBF2P3, PPCS, CA2, EAPP, ING2,
CCDC174, CD83, MFSD2A, HMGB1P3, NFE2L2, KLRB1, CCL4, SAP18, CBX4, WTAP, CAMTA1, DUSP10, SEC61B, RP11-251G23.2, RPS23P8, NDUFB2, HSPB2, EIF4A3, ANKRD49, GLRX2, CCDC152, SLC22A1, FOLR2, PSMC1P5, CCDC59,
NGDN, CIDECP1, ELOVL7, CALHM6, GNLY, SMIM26, COX17, DPYS, CCDC110, HSPE1P3, RHEB, RP11-758G22.1, SLC4A10, G0S2, NCF4, IFI30, RP11-12A2.1, RP11-368J21.3, HSPE1P4, FTLP14, RP11-686D22.10, CCL3L1, EIF1, RNF113A, ELOB,
ARC, HIGD1B, CCRL2, ARL4D, PFDN2, MTCYBP4, SPP1, HSPE1P1, FTLP15, HMGB1P21, ATP6V1F, RAB39B, HLA-DRB7, HES5, HLA-DRB3, UQCR10, CD3D, MAP1LC3B2, HLA-DMA, TXNP3, OVOL1, EIF1B, NDUFA13, AIF1, RPS27P27,
PILRA, TRBC1, CD58, CCL18, TRAV6, MRPS18C, NR4A2, TRGC2, MMP12, RP11-807C20.2, RABGEF1, SLAMF7, LY96, COX7A1, RP11-361A23.2, ZNF177, NMB, RPL3P4, PSME2, SEC11C, LGMN, SLC31A2, TRAT1, CTD-2510F5.6, TRAC,
ZRSR2, PLA2G7, PLEK, MAP1LC3B, VCPKMT, PIGBOS1, VMO1, AMZ2P1, HSPA6, GPNMB, RP11-294J22.5, UNCX, ELOC, RP11-471J7.1, FOS, CD300LF, AURKC, TM4SF19-DYNLT2B, CHURC1-FNTB, RPL36AL, TNFAIP6, HEXIM1, MPC2, CCR5, IGHVII-30-43,
CD300LB, UQCR11, CREG1, RPP21, MTLN, FTLP17, RP11-465B22.3, MRPS33, CSTB, LCK, ZNHIT1P1, RP11-134E15.2, TRAF1, MREG, HLA-DRB1, RP3-369A17.6, MED10, MICOS10, DHRS7B, GLRX, HS3ST2, HSPA1L, PLEKHA4, H3-3B, KRT10,
NRBF2, HCAR2, TMEM35B, OSM, HLA-DRB5, MED30, PLAUR, ZNF622, DLX5, RP11-157G21.2, MRPS36P1, COX17P1, BUD31, LAMTOR3, JUN, CHCHD6, AC006978.6, SBDS, METTL18, CD8A, CSF2, BIRC3, SLIRP, TRAPPC2B, CCL4L2,
HES1, COXFA4L3, KRTCAP2, UNC50, ZNF600, RAB9A, C1QA, AKR1D1, STX8, KRTAP3-2, RP11-452N17.1, RSRC2, AC109638.1, AC008074.1, IFITM2, SELENOK, UQCRQ, RP11-419L20.2, RP11-34P1.2, TNF, FTLP3, CWC25, TIFA, THEMIS, PHLDA2,
MRPL36, TBCC, NDUFB6, CD80, HERPUD1, FKBP2, GTF3C6, RPL21P38, FTLP1, RP11-404F10.6, TREM2, IFT25, GTF2A2, CTB-63M22.1, RP11-65B23.3, SERTAD1, RP11-692N5.2, KMO, ECRG4, BCAS2, IFITM10, SRA1, ZFP91-CNTF, SLC3A2, STX11
